Set: Noninflammatory disorders of vulva and perineum
Species: Homo sapiens
Database: Enrichr library PheWeb 2019
Set type: genes mapped to variants associated with a trait
Resource: http://pheweb.sph.umich.edu/

Genes (20):
FCHSD2, SLC7A2, BABAM2, MAML3, RELB, ITIH6, TENM4, UBE3A, HECW1, GALNT2, PCCA, GABRR2, PRDM2, IMPG1, RRM2, SAMD5, SLC41A3, TRIM29, ACOT2, MRPL39
